uridine-diphosphate-n-acetylgalactosamine
Homo sapiens, DSigDB

Evidence: text mining of abstracts

Genes named with it (10):
- EMCN (endomucin): PMID 21731727, 21910480, 22343627, 24136589, 23266873, 22402719
- HAS2 (hyaluronan synthase 2): PMID 22887999, 25081527, 24134926, 23303191, 20501660, 21795679
- OGT (O-linked N-acetylglucosamine (GlcNAc) transferase): PMID 22411826, 19647043, 23765660, 23765660, 22311971, 20417205
- GNE (glucosamine (UDP-N-acetyl)-2-epimerase/N-acetylmannosamine kinase): PMID 19647043, 22343627, 22402719, 23196566, 20548120, 20548120
- GYPE (glycophorin E (MNS blood group)): PMID 20457894, 21889501, 21918738, 21918738, 22061998, 23569079
- ATP8A2 (ATPase phospholipid transporting 8A2): PMID 23741060, 24134926, 19699703, 22456903, 24987494, 24915076
- NDUFA5 (NADH:ubiquinone oxidoreductase subunit A5): PMID 20529859, 24817117, 23741060, 23875632, 22023070, 20690587
- GALE (UDP-galactose-4-epimerase): PMID 22613355, 22654673, 22654673, 23644136, 23732289, 23732289
- MGAT5 (alpha-1,6-mannosylglycoprotein 6-beta-N-acetylglucosaminyltransferase): PMID 23147042, 21696968, 24742675, 20816221, 23960081
- POMGNT2 (protein O-linked mannose N-acetylglucosaminyltransferase 2 (beta 1,4-)): PMID 20411981, 24345949, 21704524, 24141704, 20799687, 22235128
